GO term: positive regulation of cytokine-mediated signaling pathway
Species: Gallus gallus
Database: Gene Ontology annotations
Description: Any process that activates or increases the frequency, rate or extent of a cytokine mediated signaling pathway.
Identifier: GO:0001961
Synonyms: positive regulation of cytokine and chemokine mediated signaling pathway; positive regulation of cytokine mediated signaling pathway; positive regulation of cytokine mediated signalling pathway; up regulation of cytokine mediated signaling pathway; up-regulation of cytokine mediated signaling pathway; upregulation of cytokine mediated signaling pathway
Parent terms: is a regulation of cytokine-mediated signaling pathway; is a positive regulation of signal transduction; is a positive regulation of response to cytokine stimulus
Regulates: positively regulates cytokine-mediated signaling pathway
Child terms with annotated genes: positive regulation of type II interferon-mediated signaling pathway (3); positive regulation of type I interferon-mediated signaling pathway (7); positive regulation of interleukin-6-mediated signaling pathway (2); positive regulation of tumor necrosis factor-mediated signaling pathway (8); positive regulation of macrophage migration inhibitory factor signaling pathway (2)
Aspect: biological process
Evidence codes: IBA biological aspect of ancestor; IEA electronic annotation

Genes annotated directly (2):
- GAS6 (growth arrest specific 6): involved in, IEA
- CD74 (CD74 molecule): involved in, IBA; IEA

Further genes annotated to more specific terms (19):
GFI1, RNF5, IKBKE, NLRC5, TMEM173, PARP9, LAPTM5, UBE2K, TRIM32, CXCR4, ADAM10, PARK2, TXK, ADAM17, C1QTNF4, FADD, TRAF2, RBM47, CPNE1
